Organism: Homo sapiens
Source: ChEA3 tissue library, ovary
Content: genes co-expressed with the factor in samples of this tissue

Co-expressed genes (300):
OR4C1P, MTND2P21, HNRNPA3P16, CCER1, CH17-13I23.2, PHC1, KCNA3, APC, AVIL, OR5M7P, VPREB1, RP11-142I2.1, RP11-219H23.2, CIDEA, RCVRN, RP11-293I14.2, COASY, IGHV3OR16-9, IGHV1-45, PDE1B, RPL29P3, ANP32BP2, SLC25A22, AC093084.1, NOVA1,
SLC35D1, TUT4, LGI4, FOXL2NB, VDAC1P9, TFAMP2, QRSL1P2, RPL7P2, GUSBP10, AKR1B1P1, SPC25, IGHV1-68, ARSB, RAC1P2, TRIB2, PPIEL, RP1-130L23.1, BNIP3P36, NPHP3, COL28A1, DYNLL1P1, KB-1980E6.2, AC084219.2, RNF20, BTF3P12,
ALOX12P2, RP4-669P10.19, RP4-592A1.4, IGLC6, SPIDR, IGHV1-2, AC007064.25, ZNF154, GOLGA8B, MYADML, OR5BH1P, IGKV2-30, IGHV7-27, IGHV3-64, RP11-75A9.1, INTU, FRG1KP, TRIM33, RP11-347C18.1, USP17L22, EXOC3L2, GPR26, RWDD2A, RP11-77H9.1, RAG1,
RP11-403I13.9, OR7E110P, NRDE2, TARM1, CPEB3, DCLRE1C, RP11-1166P10.8, PCDHGA9, RP11-598D12.1, NPM1P14, MTND5P10, AF121897.4, PIP5K1P1, ATP1A3, GLB1L3, XRRA1, RP11-111M22.2, RP11-317B17.4, SRD5A1P1, GUSBP6, TMC1, DYNC1I1, CXXC4, ZNF891, TOX4,
CCDC90B, TLCD2, TBR1, MSMP, CATSPER4, HMGN1P33, TCTN1, DNAAF1, OR52B5P, IGLV1-36, RP13-39P12.2, C4orf36, COX7B, RPGRIP1L, CFAP54, P2RY10BP, EYA3, EFHC2, SPACA6, CA11, RP11-366M4.11, RNPC3, RP11-618P13.1, EEF1A1P24, HTR2A,
RP11-47F1.1, C12orf60, CHCHD4P4, HTN3, RP3-514P16.1, RP11-93M12.1, SPCS2P3, CNTNAP3P5, CYP17A1, NUBPL, YES1P1, RP11-425L10.1, MTND5P19, RP11-260N14.1, CRIPTOP6, CA1, ATP8A2P2, RP11-9J18.1, ZIK1P1, TMEM212, RP11-887P2.3, NPAP1P3, FBXO40, RP3-525L6.2, AC073150.6,
TESC, PRSS45P, RAP2C, RP11-266L9.1, NEK5, LILRP2, CEACAMP2, LRRC27, KRT9, CYSLTR1, YBX1P1, AP005901.1, RP11-108N13.1, L3MBTL3, AC144838.3, SINHCAFP1, ZNF221, FAM91A1, SLC24A3, GAPDHP27, OR52U1P, MTRFR, RP11-692C23.1, CNOT10, FGD5P1,
RAC1P1, APOOP3, ST13P5, ZNF547, GTF2H4, YME1L1P1, ZSWIM5P3, RP11-738O11.9, ASZ1, OR7G1, RP11-424E7.6, SLC28A2, RP11-142L4.3, OR5F1, KCTD18, RP11-166J5.1, MARK3P1, OR14K1, CDK4P1, PSMA2P1, MFAP1P1, SPANXN5, HMGB3P24, RNF222, RP11-648L3.1,
OR6C69P, PLCB1, RAD51AP1P1, RP4-535B20.2, LARP1BP1, C9orf153, RP3-343K2.4, RP11-136I14.3, RP1-217P22.2, CH507-254M2.5, PABPC1P9, RSRC1, HNRNPA1P24, KRT18P4, OR4C14P, PSMB7P1, MYT1L, UTP23, RP11-3M1.3, RP11-294C11.10, CA6, PRDM5, KLHL33, POLR2D, GTSF1L,
TRBV5-1, GS1-531I17.2, MIA, CTD-2028E8.1, CRYBB2P1, SLC2A11, GS1-124K5.10, ZNF827, HMGB1P16, CHMP3, MTCYBP23, KATNBL1P2, RP11-451F14.1, RP11-272L13.4, RP5-981L23.2, NME7, GGTA1P, FTO, RPL7P1, ZNF26, BTBD18, RP11-124L9.2, MTCO2P21, FAM219A, MTCYBP32,
ZFY, AC080125.1, LCN15, HDX, EMCN, LRRC37BP1, IGKV1-16, CYP4F25P, SETD6, RP5-1119A7.11, USP8, KRT42P, PPP1R27, BMPR1AP1, RP11-353H3.1, MOCS1P1, HMGB3P19, DDX18P5, SHPRH, TRIM60P14, DUSP21, WDPCP, RP11-248J23.5, BLOC1S1, AC092170.1,
CABP4, UBQLN3, ZNF750, H2AB1, PRSS3P5, LINC02694, RCC2P6, AGBL4, ACOXL, ATXN7L2, AC073063.10, LRRC34, PRR19, HECW2, CTBP2P4, BTBD7P1, AC156455.2, AC108925.1, ORC4, ZNF175, C11orf42, NUMBL, DCAF13P1, CA3, MARK3P3

Transcription factor: ZNF234 (zinc finger protein 234)
